Gene set: Osteoarthritic chondrocyte hypertrophy
Species: Homo sapiens
Database: Harmonizome dataset WikiPathways Pathways 2024
Link: https://www.wikipathways.org/pathways/WP5373.html
Set type: pathway
Association: protein-pathway associations from curated pathways
Measurement: association by literature curation

Genes (50):
- EPAS1 (endothelial PAS domain protein 1)
- AKT1 (AKT serine/threonine kinase 1)
- JUNB (JunB proto-oncogene, AP-1 transcription factor subunit)
- FOSB (FosB proto-oncogene, AP-1 transcription factor subunit)
- FOS (Fos proto-oncogene, AP-1 transcription factor subunit)
- PRKCA (protein kinase C alpha)
- PIK3CA (phosphatidylinositol-4,5-bisphosphate 3-kinase catalytic subunit alpha)
- NGF (nerve growth factor)
- FGFR3 (fibroblast growth factor receptor 3)
- ARNT (aryl hydrocarbon receptor nuclear translocator)
- DDR2 (discoidin domain receptor tyrosine kinase 2)
- COL1A1 (collagen type I alpha 1 chain)
- NTRK1 (neurotrophic receptor tyrosine kinase 1)
- AKT2 (AKT serine/threonine kinase 2)
- P4HTM (prolyl 4-hydroxylase, transmembrane)
- LAMTOR1 (late endosomal/lysosomal adaptor, MAPK and MTOR activator 1)
- AKT3 (AKT serine/threonine kinase 3)
- MMP13 (matrix metallopeptidase 13)
- RUNX2 (RUNX family transcription factor 2)
- COL3A1 (collagen type III alpha 1 chain)
- JAK2 (Janus kinase 2)
- NFKB1 (nuclear factor kappa B subunit 1)
- CNMD (chondromodulin)
- IBSP (integrin binding sialoprotein)
- DIO2 (iodothyronine deiodinase 2)
- VHL (von Hippel-Lindau tumor suppressor)
- GANC (glucosidase alpha, neutral C)
- KDR (kinase insert domain receptor)
- RELA (RELA proto-oncogene, NF-kB subunit)
- ACAN (aggrecan)
- JUND (JunD proto-oncogene, AP-1 transcription factor subunit)
- JUN (Jun proto-oncogene, AP-1 transcription factor subunit)
- VEGFA (vascular endothelial growth factor A)
- CCN2 (cellular communication network factor 2)
- FGF23 (fibroblast growth factor 23)
- CEBPB (CCAAT enhancer binding protein beta)
- SPP1 (secreted phosphoprotein 1)
- COL10A1 (collagen type X alpha 1 chain)
- FGFR2 (fibroblast growth factor receptor 2)
- FOSL1 (FOS like 1, AP-1 transcription factor subunit)
- FGFR1 (fibroblast growth factor receptor 1)
- MAPK3 (mitogen-activated protein kinase 3)
- STAT3 (signal transducer and activator of transcription 3)
- HIF1A (hypoxia inducible factor 1 subunit alpha)
- COL2A1 (collagen type II alpha 1 chain)
- FOSL2 (FOS like 2, AP-1 transcription factor subunit)
- MAPK1 (mitogen-activated protein kinase 1)
- SOX9 (SRY-box transcription factor 9)
- FGFR4 (fibroblast growth factor receptor 4)
- RELB (RELB proto-oncogene, NF-kB subunit)
